Organism: Homo sapiens
Source: Rat Genome Database disease ontology annotations
Evidence codes: IAGP association of genotype and phenotype

Genes annotated directly (2):
- MAP2K2 (mitogen-activated protein kinase kinase 2): IAGP from ClinVar PMID:17366577
- RYBP (RING1 and YY1 binding protein): IAGP from ClinVar PMID:25741868

Disease: Madelung Deformity
Identifier: DOID:9002444
Parent terms: is a osteochondrodysplasia; is a Growth Disorders
